GO term: negative regulation of apoptotic process (part 2 of 2)
Species: Mus musculus
Database: Gene Ontology annotations
Description: Any process that stops, prevents, or reduces the frequency, rate or extent of cell death by apoptotic process.
Identifier: GO:0043066
Synonyms: anti-apoptosis; down regulation of apoptosis; down-regulation of apoptosis; downregulation of apoptosis
Parent terms: is a regulation of apoptotic process; is a negative regulation of programmed cell death
Regulates: negatively regulates apoptotic process
Child terms with annotated genes: negative regulation of muscle cell apoptotic process (74); negative regulation of myeloid cell apoptotic process (20); negative regulation of glial cell apoptotic process (12); negative regulation of neuron apoptotic process (228); negative regulation of apoptotic process in bone marrow cell (6); negative regulation of execution phase of apoptosis (8); negative regulation of compound eye retinal cell apoptotic process (1); negative regulation of epithelial cell apoptotic process (30); negative regulation of apoptotic process involved in development (6); negative regulation of leukocyte apoptotic process (74); negative regulation of fibroblast apoptotic process (9); negative regulation of endothelial cell apoptotic process (33); negative regulation of anoikis (15); negative regulation of mesenchymal cell apoptotic process (11); negative regulation of apoptotic signaling pathway (253)
Aspect: biological process
Further genes annotated only to more specific terms: 419
Evidence codes: IBA biological aspect of ancestor; IDA direct assay; IEA electronic annotation; IGI genetic interaction; IMP mutant phenotype; ISO sequence orthology; ISS sequence or structural similarity; NAS non-traceable author statement; RCA reviewed computational analysis; TAS traceable author statement

Genes annotated directly, continued:
- Nr2e1 (nuclear receptor subfamily 2, group E, member 1): acts upstream of or within, IMP (negatively regulates apoptotic process) PMID:16702404
- Nr4a3: acts upstream of or within, IMP (negatively regulates apoptotic process) PMID:19153266
- Osr1: involved in, IMP PMID:16790474
- Palb2: acts upstream of or within, IMP (negatively regulates apoptotic process) PMID:21404276
- Pax2: involved in, IMP PMID:10980123; IMP PMID:17164400; ISS; ISO
- Pcnt: acts upstream of or within, IMP PMID:20096683
- Pdcd1: acts upstream of or within, IMP (occurs in Tr1 cell; negatively regulates apoptotic process) PMID:23636058
- Pdpn: involved in, IMP PMID:25347465
- Phip: involved in, IDA PMID:17636024; IEA
- Pik3r1: acts upstream of or within, IDA PMID:15192701 | involved in, IEA; ISO
- Pim1: involved in, IEA; IBA; ISO
- Pim2: acts upstream of or within, IDA PMID:12869584; IMP (occurs in chondrocyte; negatively regulates apoptotic process) PMID:17476689 | involved in, IBA; IEA; ISO
- Pim3: involved in, IEA; ISS; IBA; ISO
- Plac8: acts upstream of or within, IDA PMID:12407160; IGI with Plscr1 PMID:12407160
- Plk2: acts upstream of or within, IMP PMID:12897130 | involved in, IMP PMID:12897130
- Pou3f3: involved in, IMP PMID:12925600
- Pou4f1: acts upstream of, IGI with UniProtKB:O15350 PMID:18421303 | involved in, IGI with UniProtKB:P04637 PMID:12203124; IGI with UniProtKB:P04637 PMID:12433990
- Prap1: involved in, IMP PMID:32629119; ISS; ISO
- Prdm9: involved in, IMP PMID:27932493
- Prelid1: involved in, IMP PMID:21364629; IEA; ISO
- Prkaa1: involved in, IMP PMID:18439900
- Prkaa2: involved in, IMP PMID:18439900
- Prnp: acts upstream of or within, IGI with Bax PMID:15753097 | involved in, ISO; IEA
- Proc: involved in, NAS PMID:14980205; ISS; ISO
- Prop1: acts upstream of or within, IMP (negatively regulates apoptotic process) PMID:16556738
- Prr5: involved in, NAS PMID:22500797
- Psen1: acts upstream of or within, IDA PMID:15192701 | involved in, ISO; IEA
- Psmg2: acts upstream of or within, IDA PMID:12147697
- Pten: involved in, IMP PMID:10339565; ISO
- Ptgfr (prostaglandin F receptor): acts upstream of or within, IMP PMID:12606450
- Ptgs2: involved in, IMP PMID:21716255
- Ptk2b: involved in, IMP PMID:19880522; IEA; ISO
- Rara: acts upstream of or within, IGI with Rarb (part of outflow tract morphogenesis; occurs in cardiac mesenchymal cell) PMID:9659935 | involved in, IEA
- Rarb: acts upstream of or within, IGI with Rara (part of outflow tract morphogenesis; occurs in cardiac mesenchymal cell) PMID:9659935; IGI with Rarg (part of retina layer formation) PMID:8681798 | involved in, IEA
- Rarg (retinoic acid receptor, gamma): involved in, IEA | acts upstream of or within, IGI with Rarb (part of retina layer formation) PMID:8681798
- Rb1cc1: acts upstream of or within, IMP (negatively regulates apoptotic process) PMID:17015619
- Rela: involved in, IDA PMID:22244329; ISO; IEA
- Rhbdd1: involved in, IMP PMID:19358743; IBA; IEA; ISO
- Rictor: involved in, NAS PMID:22500797
- Ripk1: involved in, IMP PMID:24813849; IMP PMID:24813850; IMP PMID:27819682; IMP PMID:30185824
- Rnf7: acts upstream of or within, IDA PMID:10082581
- Rps6: acts upstream of or within, IMP PMID:17000767
- Rps6kb1: involved in, IMP PMID:11493700; ISS; IEA; ISO
- Scx: involved in, IMP PMID:10477299
- Serpinb9: acts upstream of or within, IDA PMID:15454490 | involved in, ISO
- Sfrp2: acts upstream of or within, IDA (negatively regulates cysteine-type endopeptidase activity) PMID:17251350
- Sh3rf2: involved in, ISS; IBA; ISO; IEA
- Shh: acts upstream of or within, IGI with Gli2 PMID:19029980; IMP PMID:9731532 | involved in, IDA PMID:11044396; ISO
- Sin3a: acts upstream of or within, IMP PMID:15998811
- Six1: involved in, IMP PMID:15788460; IMP PMID:19027001
- Six4: involved in, IMP PMID:15788460
- Slc40a1: acts upstream of or within, IMP (negatively regulates apoptotic process) PMID:15342464
- Smarca4 (SWI/SNF related, matrix associated, actin dependent regulator of chromatin, subfamily a, member 4): acts upstream of or within, IMP PMID:23319608
- Smo: acts upstream of or within, IMP (negatively regulates apoptotic process) PMID:16571630 | involved in, IEA
- Snai2: acts upstream of or within, IGI with Bcl2 (negatively regulates apoptotic process) PMID:16286009; IGI with Trp53 (negatively regulates apoptotic process) PMID:16286009
- Sod1: acts upstream of or within, IDA PMID:12223545; IMP (negatively regulates apoptotic process) PMID:16036348 | involved in, ISO; IEA
- Sox10: involved in, IMP PMID:15572147; IEA
- Sox8: involved in, IMP PMID:15572147; IEA
- Sox9 (SRY (sex determining region Y)-box 9): acts upstream of or within, IMP (negatively regulates apoptotic process) PMID:16085486; IMP (negatively regulates apoptotic process) PMID:17267606 | involved in, IEA
- Sphk1 (sphingosine kinase 1): acts upstream of or within, ISO | involved in, IDA PMID:16118219; IBA; ISO
- Spp1: involved in, NAS PMID:12183442
- Spry2: involved in, IMP PMID:18070883; IEA; ISO
- Stat5a: acts upstream of or within, IGI with Stat5b (negatively regulates apoptotic process) PMID:10652277
- Stat5b: acts upstream of or within, IGI with Stat5a (negatively regulates apoptotic process) PMID:10652277
- Stil: acts upstream of or within, IMP (negatively regulates apoptotic process) PMID:10385121
- Stk40: acts upstream of or within, IMP PMID:23293024
- Sycp2 (synaptonemal complex protein 2): acts upstream of or within, IMP (negatively regulates apoptotic process) PMID:16717126
- Tax1bp1: involved in, IBA; ISO; IEA
- Tcf7 (transcription factor 7, T cell specific): involved in, IDA PMID:12235125
- Tek: acts upstream of or within, IGI with Angpt1 PMID:19409199 | involved in, IEA
- Tex11: acts upstream of or within, IMP (negatively regulates apoptotic process) PMID:18316482
- Tfap2a: involved in, ISS; IBA; ISO
- Tfap2b: acts upstream of negative effect, IMP PMID:17525748 | involved in, IBA
- Tgfbr1: acts upstream of or within, IMP (negatively regulates apoptotic process) PMID:16806156; IMP (negatively regulates apoptotic process) PMID:17078885
- Tmf1: acts upstream of or within, IMP (negatively regulates apoptotic process) PMID:23000399
- Traf2: involved in, NAS PMID:9692890
- Trem2: involved in, IMP PMID:28592261
- Trp53: acts upstream of or within, IMP (negatively regulates apoptotic process) PMID:17912366; IMP PMID:8183579 | involved in, ISO; IEA
- Tsc22d1: involved in, IBA | acts upstream of or within, IDA PMID:19745830
- Twist1: acts upstream of or within, IMP PMID:12175489 | involved in, ISO
- Ube2b: acts upstream of or within, IMP (negatively regulates apoptotic process) PMID:12556476
- Vegfa: acts upstream of or within, IMP (negatively regulates apoptotic process) PMID:15073147 | involved in, ISS; IEA; ISO
- Wnt7a (WNT family member 7A): acts upstream of or within, IMP (negatively regulates apoptotic process) PMID:15070830
- Wt1: involved in, IMP PMID:10101119; IBA; ISO
- Xbp1: involved in, IMP PMID:10652269; IEA
- Xiap: acts upstream of or within, IDA PMID:12153481 | involved in, IBA; ISO; IEA
- Ybx3: acts upstream of or within, IMP (negatively regulates apoptotic process) PMID:16954378
- Ywhah: involved in, NAS PMID:12176032
- Zfp830: involved in, IMP PMID:21191184; IMP PMID:23213458

Genes annotated directly: involved in, ISS; ISO (12):
Ankle2, Ddx3x, Hmga2, Hpn, Ifit3, Pdcd10, Plk3, Ppt1, Ptk2, Rnf157, Rps6ka1, Tmem14a

Genes annotated directly: involved in, ISO; IEA (51):
Adora1, Akr1a1, Alox12, Angpt1, Arnt2, Atox1, Bag3, Becn1, Ca3, Camp, Cat, Cbl, Cbs, Ddr2, Ddrgk1, Dusp1, Ednrb, Eef2k, Gnrh1, Gpi1, Hnf1a, Ihh, Il10, Lep, Mapk8ip1,
Mnat1, Nono, Npy5r, Ntrk2, Pax4, Pde3a, Phb2, Pias1, Pink1, Plaur, Por, Ppard, Ppp5c, Prokr1, Rbfox2, Rxfp2, Slc25a27, Slc9a1, Smad3, Sod2, Stub1, Tert, Timp1, Ucn, Ucp2,
Ufm1

Genes annotated directly: involved in, ISO (110):
- Ngfr (nerve growth factor receptor (TNFR superfamily, member 16))
- Hspa1a (heat shock protein family A (Hsp70) member 1A)
- Glp1r (glucagon-like peptide 1 receptor)
- Lrp1 (low density lipoprotein receptor-related protein 1)
- Twist2 (twist basic helix-loop-helix transcription factor 2)
- Serpinb9g (serine (or cysteine) peptidase inhibitor, clade B, member 9g)
- Lgals3 (lectin, galactose binding, soluble 3)
- Naa15 (N(alpha)-acetyltransferase 15, NatA auxiliary subunit)
- Pgr (progesterone receptor)
- Slc2a3 (solute carrier family 2 (facilitated glucose transporter), member 3)
- Usp40 (ubiquitin specific peptidase 40)
- Hmgn5 (high-mobility group nucleosome binding domain 5)
- Nfkb1 (nuclear factor of kappa light polypeptide gene enhancer in B cells 1, p105)
- Ercc5 (excision repair cross-complementing rodent repair deficiency, complementation group 5)
- Nr3c1 (nuclear receptor subfamily 3, group C, member 1)
- Myo18a (myosin XVIIIA)
- Tgfa (transforming growth factor alpha)
- Tslp (thymic stromal lymphopoietin)
- Tcim (transcriptional and immune response regulator)
- Dnaja3 (DnaJ heat shock protein family (Hsp40) member A3)
- Taf9 (TATA-box binding protein associated factor 9)
- Prkce (protein kinase C, epsilon)
- Serpinb9e (serine (or cysteine) peptidase inhibitor, clade B, member 9e)
- Ngb (neuroglobin)
- Ilk (integrin linked kinase)
- Cd44 (CD44 antigen)
- Hhip (Hedgehog-interacting protein)
- Itgb1 (integrin beta 1 (fibronectin receptor beta))
- Il6 (interleukin 6)
- Map4k4 (mitogen-activated protein kinase kinase kinase kinase 4)
- Cd59b (CD59b antigen)
- Naa16 (N(alpha)-acetyltransferase 16, NatA auxiliary subunit)
- Gimap3 (GTPase, IMAP family member 3)
- Hypk (huntingtin interacting protein K)
- Drd3 (dopamine receptor D3)
- Anp32b (acidic nuclear phosphoprotein 32 family member B)
- Serpinb9f (serine (or cysteine) peptidase inhibitor, clade B, member 9f)
- Pdcd4 (programmed cell death 4)
- Fnta (farnesyltransferase, CAAX box, alpha)
- Serpinb9h (serine (or cysteine) peptidase inhibitor, clade B, member 9h)
- Cabin1 (calcineurin binding protein 1)
- Gimap5 (GTPase, IMAP family member 5)
- Ednra (endothelin receptor type A)
- Nucleolin (nucleolin multifunctional protein)
- Aldh2 (aldehyde dehydrogenase 2, mitochondrial)
- Snca (synuclein, alpha)
- Cldn7 (claudin 7)
- Ifit3b (interferon-induced protein with tetratricopeptide repeats 3B)
- Tgfb2 (transforming growth factor, beta 2)
- Gnaq (guanine nucleotide binding protein, alpha q polypeptide)
- Prmt1 (protein arginine N-methyltransferase 1)
- Hk1 (hexokinase 1)
- Armc10 (armadillo repeat containing 10)
- Tnfrsf1a (tumor necrosis factor receptor superfamily, member 1a)
- Tnf (tumor necrosis factor)
- Kcnj1 (potassium inwardly-rectifying channel, subfamily J, member 1)
- Serpinb9c (serine (or cysteine) peptidase inhibitor, clade B, member 9c)
- Nqo1 (NAD(P)H dehydrogenase, quinone 1)
- Mpz (myelin protein zero)
- Rln1 (relaxin 1)
- Ctns (cystinosis, nephropathic)
- Ogg1 (8-oxoguanine DNA-glycosylase 1)
- Gfer (growth factor, augmenter of liver regeneration)
- Pomc (pro-opiomelanocortin-alpha)
- Vegfb (vascular endothelial growth factor B)
- Sirt2 (sirtuin 2)
- Ncoa3 (nuclear receptor coactivator 3)
- Itpr1 (inositol 1,4,5-trisphosphate receptor 1)
- Sgk1 (serum/glucocorticoid regulated kinase 1)
- Cdkn1a (cyclin dependent kinase inhibitor 1A)
- Adam17 (a disintegrin and metallopeptidase domain 17)
- Ccng1 (cyclin G1)
- Nnt (nicotinamide nucleotide transhydrogenase)
- Cd59a (CD59a antigen)
- Pafah2 (platelet-activating factor acetylhydrolase 2)
- Ung (uracil DNA glycosylase)
- Nuggc (nuclear GTPase, germinal center associated)
- Clu (clusterin)
- Rgn (regucalcin)
- Insl3 (insulin-like 3)
- Nos1 (nitric oxide synthase 1, neuronal)
- Serpinb9b (serine (or cysteine) peptidase inhibitor, clade B, member 9b)
- Thbs1 (thrombospondin 1)
- Aatf (apoptosis antagonizing transcription factor)
- Fank1 (fibronectin type 3 and ankyrin repeat domains 1)
- Muc4 (mucin 4)
- Ndufaf4 (NADH:ubiquinone oxidoreductase complex assembly factor 4)
- Prkcz (protein kinase C, zeta)
- Fn1 (fibronectin 1)
- Rpl10 (ribosomal protein L10)
- Il1rn (interleukin 1 receptor antagonist)
- Kcnh8 (potassium voltage-gated channel, subfamily H (eag-related), member 8)
- Hmgcr (3-hydroxy-3-methylglutaryl-Coenzyme A reductase)
- Smg9 (SMG9 nonsense mediated mRNA decay factor)
- Dhrs2 (dehydrogenase/reductase member 2)
- Vip (vasoactive intestinal polypeptide)
- Pdgfrb (platelet derived growth factor receptor, beta polypeptide)
- Mapk8ip3 (mitogen-activated protein kinase 8 interacting protein 3)
- Eif5a (eukaryotic translation initiation factor 5A)
- Serpinb9d (serine (or cysteine) peptidase inhibitor, clade B, member 9d)
- Flna (filamin, alpha)
- Aif1 (allograft inflammatory factor 1)
- Epcam (epithelial cell adhesion molecule)
- Lef1 (lymphoid enhancer binding factor 1)
- Grk2 (G protein-coupled receptor kinase 2)
- Arrb1 (arrestin, beta 1)
- Cblb (Cbl proto-oncogene b)
- Bcl2l12 (BCL2 like 12)
- Ufl1 (UFM1 specific ligase 1)
- Igf1r (insulin-like growth factor I receptor)

Genes annotated directly: involved in, ISS; IEA; ISO (42):
Klhl20, Nckap1l, Dnaja1, Cd74, Nuak2, Aqp1, Card14, Nupr1, Cd40lg, Fmn2, Zfand6, Arl6ip1, Bard1, Cops5, Nup62, Tmigd1, Grk5, Plk1, Prok2, Glo1, Ltk, Ppif, Supv3l1, Caap1, Opa1,
Kif14, Tent5b, Gclc, Rnf144b, Naa38, Tmbim4, Fhl2, Wfs1, Psmd10, Rps3a1, Babam2, Ntsr1, Yme1l1, Opn3, Foxo1, Itch, Sirt1

Genes annotated directly: involved in, IEA; ISO (66):
Angpt4 Araf Arf4 Ascl1 Asns Avp Bnip3l Braf Ccnd2 Cd38 Cdk1 Comp Ctnnb1 Cx3cl1 Dnajc3 Egr3 Flt4 Fxn Gata6 Gmeb1 Golph3 Grem1 Hax1 Hck Hipk3
Hspa5 Hspd1 Krt18 Lamtor5 Mdm2 Mgmt Mmp9 Mre11a Mtdh Naip2 Naip5 Naip6 Naip7 Niban2 Nr1h4 Pak2 Pidd1 Pkhd1 Prdx3 Prdx5 Prkdc Prlr Raf1 Rasa1 Rps6ka3
Sfrp1 Shc1 Siah2 Smad5 Smad6 Snd1 Son Src Taf9b Tfrc Tmbim6 Vdac1 Vtcn1 Wnk3 Wnt1 Wnt5a

Genes annotated directly: involved in, IEA (59):
- Atad3a (ATPase family, AAA domain containing 3A)
- Bcl2a1b (B cell leukemia/lymphoma 2 related protein A1b)
- Bcl2a1c (B cell leukemia/lymphoma 2 related protein A1c)
- Ddias (DNA damage-induced apoptosis suppressor)
- Faim (Fas apoptotic inhibitory molecule)
- Faiml (Fas apoptotic inhibitory molecule like)
- Gm16367 (predicted gene 16367)
- Hsp90b1 (heat shock protein 90, beta (Grp94), member 1)
- Ier3 (immediate early response 3)
- Mdm4 (MDM4 regulator of p53)
- Oog1 (oogenesin 1)
- Oog2 (oogenesin 2)
- Oog3 (oogenesin 3)
- Oog4 (oogenesin 4)
- Pdpk1 (3-phosphoinositide dependent protein kinase 1)
- Phb1 (prohibitin 1)
- Pramel1 (PRAME like 1)
- Pramel11 (PRAME like 11)
- Pramel12 (PRAME like 12)
- Pramel13 (PRAME like 13)
- Pramel14 (PRAME like 14)
- Pramel15 (PRAME like 15)
- Pramel16 (PRAME like 16)
- Pramel17 (PRAME like 17)
- Pramel18 (PRAME like 18)
- Pramel19 (PRAME like 19)
- Pramel20 (PRAME like 20)
- Pramel21 (PRAME like 21)
- Pramel22 (PRAME like 22)
- Pramel23 (PRAME like 23)
- Pramel24 (PRAME like 24)
- Pramel25 (PRAME like 25)
- Pramel26 (PRAME like 26)
- Pramel27 (PRAME like 27)
- Pramel28 (PRAME like 28)
- Pramel29 (PRAME like 29)
- Pramel30 (PRAME like 30)
- Pramel31 (PRAME like 31)
- Pramel32 (PRAME like 32)
- Pramel33 (PRAME like 33)
- Pramel34 (PRAME like 34)
- Pramel35 (PRAME like 35)
- Pramel38 (PRAME like 38)
- Pramel40 (PRAME like 40)
- Pramel41 (PRAME like 41)
- Pramel42 (PRAME like 42)
- Pramel43 (PRAME like 43)
- Pramel44 (PRAME like 44)
- Pramel45 (PRAME like 45)
- Pramel46 (PRAME like 46)
- Pramel47 (PRAME like 47)
- Pramel48 (PRAME like 48)
- Pramel5 (PRAME like 5)
- Pramel51 (PRAME like 51)
- Pramel53 (PRAME like 53)
- Pramel6 (PRAME like 6)
- Pramel7 (PRAME like 7)
- Serpinb2 (serine (or cysteine) peptidase inhibitor, clade B, member 2)
- Tnfrsf18 (tumor necrosis factor receptor superfamily, member 18)

Genes annotated directly: involved in, IBA; ISO (5):
Erbb2, Fate1, Akt2, Cerkl, Sh3rf1

Genes annotated directly: acts upstream of or within, ISO (8):
- Il2rb (interleukin 2 receptor, beta chain)
- Hnrnpk (heterogeneous nuclear ribonucleoprotein K)
- Tjp1 (tight junction protein 1)
- Bfar (bifunctional apoptosis regulator)
- Higd2a (HIG1 domain family, member 2A)
- Casp3 (caspase 3)
- Btg2 (BTG anti-proliferation factor 2)
- Qars1 (glutaminyl-tRNA synthetase 1)

Genes annotated directly: involved in, ISS; ISO; IEA (4):
Bad Ghrl Pa2g4 Tbx3

Genes annotated directly: involved in, IBA (12):
Akt3, Bak1, Bax, Birc3, Bok, Erbb3, Hspb1, Hspb2, Hspb6, Ptms, Sh3rf3, Ube2z

Genes annotated directly: involved in, ISS; IBA; IEA; ISO (6):
- Mien1 (migration and invasion enhancer 1)
- Arel1 (apoptosis resistant E3 ubiquitin protein ligase 1)
- Ptma (prothymosin alpha)
- Dstyk (dual serine/threonine and tyrosine protein kinase)
- Naa35 (N(alpha)-acetyltransferase 35, NatC auxiliary subunit)
- Triap1 (TP53 regulated inhibitor of apoptosis 1)

Complexes and other annotated entities (1):
- mTORC2 complex: involved in, NAS PMID:22500797
